Organism: Mus musculus
Source: Mouse Genome Informatics, Mammalian Phenotype annotations of single-gene genotypes

Genes whose perturbation gives this phenotype (2):
- ckr (chakragati): ckr/ckr PMID:14709346
- Hsf1 (heat shock factor 1): Hsf1<tm1Ijb>/Hsf1<tm1Ijb> PMID:15183515

Phenotype: abnormal putamen morphology
any structural anomaly of the lens-shaped basal ganglion involved with control of voluntary movement in the brain
Identifier: MP:0004079
Parent terms: is a abnormal dorsal striatum morphology
